mitochondrial tRNA pseudouridine synthesis
Canis lupus familiaris, Gene Ontology annotations

The intramolecular conversion of uridine to pseudouridine in a mitochondrial tRNA molecule.

Identifier: GO:0070902
Parent terms: is a tRNA pseudouridine synthesis; is a mitochondrial tRNA modification
Aspect: biological process
Evidence codes: IEA electronic annotation

Genes annotated directly (2):
- RPUSD4 (RNA pseudouridine synthase D4): involved in, IEA
- TRUB2 (TruB pseudouridine synthase family member 2): involved in, IEA
